regulation of generation of precursor metabolites and energy
Mus musculus, Gene Ontology annotations

Any process that modulates the frequency, rate or extent of the chemical reactions and pathways resulting in the formation of precursor metabolites, substances from which energy is derived, and the processes involved in the liberation of energy from these substances.

Identifier: GO:0043467
Parent terms: is a regulation of metabolic process
Regulates: regulates generation of precursor metabolites and energy
Child terms with annotated genes: regulation of glycolytic process (63); regulation of pentose-phosphate shunt (7); regulation of cellular respiration (59); regulation of fermentation (5); regulation of glycogen metabolic process (44); regulation of mitochondrial ATP synthesis coupled electron transport (5)
Aspect: biological process
Evidence codes: IEA electronic annotation; IMP mutant phenotype; ISO sequence orthology

Genes annotated directly (4):
- Chchd2 (coiled-coil-helix-coiled-coil-helix domain containing 2): involved in, IEA
- Rbpj (recombination signal binding protein for immunoglobulin kappa J region): involved in, IEA; ISO
- Nkx1-1 (NK1 homeobox 1): acts upstream of or within, IMP PMID:17879320
- Cxxc5 (CXXC finger 5): involved in, IEA; ISO

Further genes annotated to more specific terms (152):
Abcd1, Actn3, Adcy10, Adra1b, Ak4, Akt1, Akt2, Aldob, Apoc3, App, Arl2, Arnt, Atp7a, C1qtnf2, Cavin3, Cbfa2t3, Ccnb1, Cd36, Cdk1, Chchd4, Cisd1, Coxfa4l2, Ddit4, Dnajc15, Dyrk2,
Eif6, Enpp1, Ep300, Epm2aip1, Esrrb, Etfrf1, Fbp1, Flcn, Fmc1, Gapdhs, Gck, Gfpt1, Git1, Gm58354, Gpd1, Grb10, Gsk3b, Hdac4, Hif1a, Hmgb1, Hsd11b1, Htr2a, Ide, Ier3, Ifnar1,
Ifng, Ifnlr1, Igf1, Igf2, Il10rb, Il3, Il4, Inpp5k, Ins1, Ins2, Insr, Irs1, Irs2, Iscu, Jmjd8, Khk, Macroh2a1, Mfn2, Mir1a-1, Mir1a-2, Mlst8, Mlxipl, Mtch2, Mtor, Myc,
Myog, Ncor1, Nop53, Nupr1, Oas1a, Oas1c, Oas1d, Oas1e, Oas1f, Oas1h, Ogt, Opn3, P2rx7, Park7, Pask, Pde2a, Pfkfb1, Phka1, Phkb, Phkg2, Pik3ca, Pink1, Pnpt1, Pomc, Ppara,
Ppargc1a, Ppif, Ppp1ca, Ppp1cb, Ppp1r3a, Ppp1r3b, Ppp1r3c, Ppp1r3d, Ppp1r3e, Ppp1r3f, Ppp1r3g, Ppp2ca, Prdm16, Prelid1, Prkaa1, Prkaa2, Prkaca, Prkag1, Prkag2, Prkag3, Prxl2c, Psen1, Pth, Rhoa, Rptor,
Shmt2, Sirt3, Sirt6, Slc25a12, Slc25a23, Slc25a33, Slc2a6, Slc4a1, Slc4a4, Sorbs1, Src, Stard7, Stat3, Tefm, Tigar, Tmem135, Tnf, Trap1, Trex1, Trim63, Trp53, Trpv4, Uchl1, Uqcc2, Vcp,
Zbtb20, Zbtb7a
